Macular hyperpigmentation
Homo sapiens, Human Phenotype Ontology gene annotations

Increased amount of pigmentation in the macula.

Identifier: HP:0011509
Parent terms: is a Abnormal macular pigmentation

Genes with this phenotype in their diseases (7):
- EFEMP1 (EGF-like fibulin extracellular matrix protein 1): Autosomal dominant drusen (ORPHA:75376, frequent)
- CRX (cone-rod homeobox): cone-rod dystrophy 2 (OMIM:120970, 7/7)
- PAX2 (paired box 2): renal coloboma syndrome (OMIM:120330, occasional)
- CDH3 (cadherin 3): congenital hypotrichosis with juvenile macular dystrophy (OMIM:601553, 1/1)
- ADAR (adenosine deaminase RNA specific): Dyschromatosis symmetrica hereditaria (ORPHA:41, very frequent)
- CFI (complement factor I): Autosomal dominant drusen (ORPHA:75376, frequent)
- CFH (complement factor H): Autosomal dominant drusen (ORPHA:75376, frequent)
